Focal glomerulosclerosis
Homo sapiens, DisGeNET, curated associations

UMLS: C0017668
Class: Disease or Syndrome

Associated genes (36):
- TRPC6 (transient receptor potential cation channel subfamily C member 6): score 0.90; CTD, GENOMICS_ENGLAND; 2 papers
- INF2 (inverted formin 2): score 0.70; CTD, GENOMICS_ENGLAND; 2 papers
- AGT (angiotensinogen): score 0.54; CTD; 1 papers
- ACTN4 (actinin alpha 4): score 0.50; CTD; 0 papers
- SERPINE1 (serpin family E member 1): score 0.50; CTD; 1 papers
- NPHS2 (NPHS2 stomatin family member, podocin): score 0.50; CTD; 1 papers
- APOL1 (apolipoprotein L1): score 0.50; CTD; 0 papers
- CD2AP (CD2 associated protein): score 0.50; CTD; 0 papers
- PAX2 (paired box 2): score 0.45; CTD; 0 papers
- CRB2 (crumbs cell polarity complex component 2): score 0.43; CTD; 0 papers
- MYO1E (myosin IE): score 0.42; CTD; 0 papers
- ANLN (anillin, actin binding protein): score 0.41; CTD; 0 papers
- MYH9 (myosin heavy chain 9): score 0.40; CTD; 1 papers
- NPHS1 (NPHS1 adhesion molecule, nephrin): score 0.40; CTD; 1 papers
- SGPL1 (sphingosine-1-phosphate lyase 1): score 0.40; GENOMICS_ENGLAND; 1 papers
- SYNPO (synaptopodin): score 0.37; GENOMICS_ENGLAND; 1 papers
- TGFB1 (transforming growth factor beta 1): score 0.36; CTD; 3 papers
- EDN1 (endothelin 1): score 0.32; CTD; 1 papers
- COL4A5 (collagen type IV alpha 5 chain): score 0.31; GENOMICS_ENGLAND; 1 papers
- CCN2 (cellular communication network factor 2): score 0.31; CTD; 1 papers
- LMNA (lamin A/C): score 0.31; GENOMICS_ENGLAND; 1 papers
- LMX1B (LIM homeobox transcription factor 1 beta): score 0.31; GENOMICS_ENGLAND; 1 papers
- MPV17 (mitochondrial inner membrane protein MPV17): score 0.31; CTD; 1 papers
- NOS2 (nitric oxide synthase 2): score 0.31; CTD; 1 papers
- ZMPSTE24 (zinc metallopeptidase STE24): score 0.31; CTD; 1 papers
- NXF5 (nuclear RNA export factor 5): score 0.31; GENOMICS_ENGLAND; 1 papers
- ARHGAP24 (Rho GTPase activating protein 24): score 0.31; GENOMICS_ENGLAND; 1 papers
- ACTA2 (actin alpha 2, smooth muscle): score 0.30; CTD; 1 papers
- COL4A1 (collagen type IV alpha 1 chain): score 0.30; CTD; 2 papers
- E2F3 (E2F transcription factor 3): score 0.30; GENOMICS_ENGLAND; 1 papers
- FN1 (fibronectin 1): score 0.30; CTD; 1 papers
- GNAQ (G protein subunit alpha q): score 0.30; CTD; 1 papers
- MYH10 (myosin heavy chain 10): score 0.30; CTD; 1 papers
- PCNA (proliferating cell nuclear antigen): score 0.30; CTD; 1 papers
- SPP1 (secreted phosphoprotein 1): score 0.30; CTD; 1 papers
- HAVCR1 (hepatitis A virus cellular receptor 1): score 0.30; CTD; 1 papers
